Organism: Mus musculus
Source: miEAA, miRPathDB GO Biological process mature

microRNAs (7):
mmu-miR-125b-2-3p, mmu-miR-1905, mmu-miR-1936, mmu-miR-1948-3p, mmu-miR-34b-3p, mmu-miR-501-5p, mmu-miR-654-5p

microRNA set: regulation of peptidase activity
